Disease: combined oxidative phosphorylation deficiency 29
Species: Mus musculus
Database: Alliance of Genome Resources disease annotations
Description: A combined oxidative phosphorylation deficiency that has material basis in homozygous or compound heterozygous mutation in the TXN2 gene on chromosome 22q12.3.
Identifier: DOID:0111501
Synonyms: COXPD29; TXN2-RELATED CONDITION
Parent terms: is a autosomal recessive disease; is a combined oxidative phosphorylation deficiency
Evidence codes: IEA electronic annotation

Associated genes (1):
- Txn2 (thioredoxin 2): implicated via orthology, IEA based on TXN2 (Hsa)
